Disease: hypogonadotropic hypogonadism 17 with or without anosmia
Species: Homo sapiens
Database: Alliance of Genome Resources disease annotations
Description: A hypogonadotropic hypogonadism that has material basis in heterozygous mutation in the SPRY4 gene on chromosome 5q31, sometimes in association with mutations in other genes.
Identifier: DOID:0090079
Synonyms: HH17; SPRY4-related condition
Parent terms: is a autosomal dominant disease; is a hypogonadotropic hypogonadism; is a Olfaction Disorders
Evidence codes: IAGP association of genotype and phenotype

Associated genes (1):
- SPRY4 (sprouty RTK signaling antagonist 4): implicated, IAGP
